# MPT_INCREASED_PANCREATIC_ISLET_CELL_ADENOMA_INCIDENCE

Organism: Mus musculus
Source: MSigDB 2026.2.Mm, tumour phenotype ontology

greater than the expected number of a benign epithelial neoplasm with a glandular organization arising in the islet cells of the pancreas, occurring in a specific population in a given time period

Members (5):
- Cul9 (cullin 9)
- Gcgr (glucagon receptor)
- Men1 (multiple endocrine neoplasia 1)
- Pcsk2 (proprotein convertase subtilisin/kexin type 2)
- Prdx1 (peroxiredoxin 1)

Exact source: MP:0003430
